Organism: Mus musculus
Source: miEAA, miRTarBase mature

microRNAs (21):
mmu-miR-3089-5p mmu-miR-149-5p mmu-miR-5135 mmu-miR-301b-3p mmu-miR-3094-5p mmu-miR-139-5p mmu-miR-1953 mmu-miR-292a-5p mmu-miR-3082-5p mmu-miR-1199-5p mmu-miR-10b-5p mmu-miR-804 mmu-miR-10a-5p mmu-miR-338-3p mmu-miR-759 mmu-miR-17-5p mmu-miR-450b-3p mmu-miR-15a-5p mmu-miR-1195 mmu-miR-339-5p mmu-miR-290a-5p

microRNA set: 6030458C11Rik
